# 4-hydroxyphenylpyruvate dioxygenase activity

Organism: Drosophila melanogaster
Source: Gene Ontology annotations
Aspect: molecular function
Evidence codes: IBA biological aspect of ancestor; IEA electronic annotation; ISS sequence or structural similarity

Catalysis of the reaction: 4-hydroxyphenylpyruvate + O2 = homogentisate + CO2.

Genes annotated directly (1):
- Hpd (4-hydroxyphenylpyruvate dioxygenase): enables, IEA; ISS; IBA

Identifier: GO:0003868
Parent terms: is a oxidoreductase activity, acting on single donors with incorporation of molecular oxygen, incorporation of two atoms of oxygen
